Organism: Mus musculus
Source: miEAA, miRTarBase mature

microRNAs (1):
- mmu-miR-206-3p

microRNA set: Id3
